Factor: Rreb1 (ras responsive element binding protein 1)
Species: Mus musculus
Database: ChIP-Atlas target genes
Method: ChIP-seq peaks within 1 kb of the transcription start site, averaged over public experiments; at most 1,000 genes are listed

Genes ranked by mean peak score (1000):
Slain2 Bbs5 Ciao2a Cpt2 Tspan6 Fscn1 Dmrta1 Kcnk15 Mlf1 Ddx11 Srgap2 Fam72a Adam15 Atf6 Bend4 Slc12a7 Rassf10 Spats2 Pofut1 Plagl2 Atp8b1 Gpsm2 Rab4a Gan Avpr1a
Foxe3 Stx18 Cdc50b Sspn Perp Dnm1 Terf2 Clasp1 Lrfn2 Utf1 D930020B18Rik Flt4 Scube3 Mroh5 Dnm3 Colgalt2 Ppp1r37 Coa7 Slc6a20a Slc26a4 Cgas Ripk4 Elovl4 Clcn7 Gtf3c6
Mt1 H2-T5 Col26a1 Smo 2810459M11Rik Syt6 H2-Q1 Rbfox3 Srp68 Snph Rnf125 Ddx43 Enox1 Hoxa2 Tnfaip6 Hoxb2 Timp3 Adcy5 Mtmr10 Bmyc Cldn3 Slit1 Cldn5 Chic1 9130008F23Rik
Srms Hspa1l Hspa1a Fndc11 Gpr63 Sned1 Cited4 Peli2 Shisa6 Jund Adra1a Iqgap2 Popdc3 Snx1 Pom121l2 Epb41l1 Wscd2 Igsf11 Susd4 Ttpa Foxl3 Aox4 Aldh1a2 Ip6k2 Nefl
Hoxd1 Tcf15 Dmrt1 H2-Q2 Gnal Btbd8 Fgf3 Htra1 Abtb3 Flnc Gm10710 Dchs2 Camk4 Stk33 Scnn1g Qrfprl Ptf1a Zfp516 Slc18b1 Tgfb2 Il17rd Pdk1 Rasgrf1 Slc25a21 Slc18a2
Zfp428 Rnf170 Hook3 Bmpr1a Slc30a10 Ptpru Sema3c CK137956 Tmem35a Mpdz Itga7 Hs3st2 Nkx3-1 Zfp800 Rab3c Zmym2 Six4 B4galnt2 Lrat Hs6st3 Cfap69 Slc47a2 Phlda2 Prkcz Atp6ap2
Stk32c Rhou Kcnq2 Shroom3 Ascl2 Hspa2 Sulf1 Klf15 Ptprf Ank2 Fam169a Gprc5a Ntng1 Hoxc4 Klf14 Cfap65 Lypd6b Ryr2 Hspa1b Cnih3 Cdk14 Cacna1a Nptx2 Lhfpl3 Tnr
Angpt1 Tacstd2 Kazn Fnbp1l Gjc1 Cacng2 H3c13 H2bc18 Pacsin1 Mapt Lrrc10b Tafa3 Zbtb7c Kl Sgcz Adra1d H2-T7 Man1b1 Ccdc142 Itga3 Edf1 Gas1 Sgpp2 Sestd1 Whamm
Sacm1l Slc7a8 Cbln4 Apba2 Usp12 Duoxa1 Sfrp5 Pkia Mmp9 C130074G19Rik Barhl1 Grin1 Smim32 Ascl1 Tceal8 Adrb1 Nhlh2 Vamp2 Cnpy1 Pkp2 Arhgap32 Sox6 Neurog1 Dusp6 B3galnt1
Map3k21 BC107364 Ntrk3 Nr5a1 Shc3 Igfbp2 Id1 Scn4b Zfp37 Dtna Ascl5 Oacyl Chn2 Epas1 B4galt1 Ntn1 Neurod2 Arhgef7 Eci3 Nefm Fam110c Cdc14b Htr1f Sdc4 Btbd3
Gna14 Nova1 4833420G17Rik Hoxb9 Tox2 Lbx2 Fat4 Med13l Htr5b Tlx2 Foxq1 Fgf5 Edem1 Cbs Vipr1 Slc4a10 Nkx2-4 Lyzl4 Elavl4 Fignl2 Cxcl12 Jph3 Macroh2a2 Kcng3 Bmp2
Bmp8b Nudt12 Lrig3 Foxi3 Mest Npr3 Cavin1 Kcnn2 Dab2 Gcnt2 Cnnm1 Ajuba Stox2 Ptx3 Hcrtr2 Plekhh2 Kctd7 Ripply2 Tesmin Tcf3 Slc13a5 Npas3 Mpped2 Trim2 Nkx2-9
Ildr2 Apeh Hcn4 Astn2 Bace1 Podxl Phox2a Obsl1 Inha Pbx1 Olig1 Echdc2 Dnaja4 Tha1 Kcna1 Dab1 Rnps1 Col18a1 Dst Cnep1r1 Bend6 Slc6a17 Gpr6 Gpc5 Dgkh
Bnc1 Mrps23 Csrnp3 Mecom Smad6 Ror1 Gcgr Foxd2 Crybg1 Sox4 Fzd2 Boc Rbm24 Ccdc3 Mb21d2 Fads6 Ankrd53 Pfn1 Sox11 Scaf11 Samd11 Uggt2 Trim58 Spata18 Mllt1
Cdkn2a Frem2 Ppp1r14c Npnt Nfe2l3 Irf8 Nsun7 Tbc1d30 Hoxb1 Bhlhe23 Spryd4 Msx2 Shisa3 Upp1 Aif1l Lpin3 Syk Sema5b Ddah1 Rimkla Chn1 Ccdc184 Adra2a Tnik Igf2bp2
Fbxl7 Wdr73 Hpse2 Vat1l Ppfibp1 H2ac25 Colec12 Col12a1 Ocln Dnajc6 Ca4 Enah Dipk1c Cebpd Kcnk9 Jam3 Hdac1 Ciz1 Vamp4 Fam90a1b Cyp26a1 Apoo Cgnl1 Loxl1 Golm2
Gbx2 Cyp1b1 Zfp11 Nxnl2 H3c6 Hoxc8 Grb10 Dsp Wnt1 Lin28b Tmem229a Kcnc2 Nog Cd14 P3h2 Cbr3 Trip11 Kcnk2 Erg Npy Pygb Osbpl6 Slc31a2 Fstl4 Dlc1
Gm13889 Map7 Sgms2 Nrg1 Zcchc3 Bdnf 6820408C15Rik Mcc Npy1r Ublcp1 Ddx59 Tmem200a Lrrtm1 Fgf4 Ptprk Faap100 Pcdhgc3 Hoatz Clstn2 Stx3 Nmnat2 Kcnip1 Reep1 Tenm4 Kmt2c
Htr2c Rasef Ednrb Otop1 Tspan9 Tead1 Nags Adgra3 Bmpr1b 1700025G04Rik Alx3 Vstm4 Fign Frzb Tnfaip2 Vsx2 Galnt14 Ffar4 Asmt Dlx3 Prob1 Gria2 Popdc1 Kcnk12 Pde10a
Acvr2a Mcat Lpar3 Cyfip1 Col13a1 Med12l Gxylt1 Eya1 Ngef Gpr135 Coch Sdk2 Ca10 Polm Barx2 Cacna2d1 Otud7a Dkk2 Tcf21 Crmp1 Irs4 Gipc2 Bmp7 Sntg1 Cacna1g
Grid2 Castor1 Lingo1 Limch1 Abhd11 Htr2a Pkd2 Dnajc12 Pcsk5 Ndufb8 Fndc3c1 Steap2 Sgce Peg10 Scamp1 Steap1 Kcnk3 Kcna6 Tcf7l1 Erbb2 Tmem132c Foxl1 2310009B15Rik Ptprg Fez1
Tmem179 Prkce Cdh13 Trmt9b Esrrg Ppia Col5a1 Jakmip3 Phf12 Nynrin Mfap3l Fras1 Trank1 Rnf228 Hoxc13 H2-T13 Ola1 Sox18 Nelfa Lrrc26 Hoxd8 Ctif Metap1d Vwa2 Thnsl2
Slc1a1 Fcho2 Synm Ripk3 Dcdc2a Grhl3 Cdk5r2 Esyt3 H2-Q10 Tmem178b Trim23 Trappc13 Shld3 Pdzrn3 Nkapl Ecel1 Osmr Arhgef5 Slc27a2 Dpysl4 Doc2b Rgs22 Npbwr1 Inava Mnt
Dock8 Smarcd3 Ccno Nfib Shisa2 P3h4 Hey1 Fkbp10 Cdr2l Spag6 Pcdh1 Adam12 Zdbf2 Pfdn4 Msantd3 Foxo6 Cyp24a1 Prss12 Acot1 Tmtc1 Hoxc5 Rasgrf2 Virma Kcnf1 Chrna7
Wnt3a Sult4a1 Insm2 Adamtsl3 Rhobtb3 Ppp1r3g Arhgef26 Pthlh Amotl2 Adra2b Pih1d1 Dennd2a Aldh16a1 Caly Tbx1 Fat3 Egf Des Unc79 Cttnbp2 Dpf3 Yap1 Pgm5 Tril Csmd2
Homer2 Prodh Prdm16 Gpx7 Lypd6 Gata2 Pard3 Esrrb Adcyap1r1 Tpbg Sox7 Ppp2r2c Deptor Pde8b Igsf21 Prom1 Foxp2 Tnfrsf25 Tekt1 Proser2 Magi2 Fer Nav1 Mtus1 Dlx5
Comp Tpd52l1 Fst Vgll2 Lypd1 Rgmb Cartpt Rbm47 Rax Kcnt1 Xkr6 Smoc1 Serpine2 Galnt17 Cytip Wwtr1 Slc16a9 Lox Eomes Dlgap2 Zcchc14 Rnf38 Evi5 Epha7 Zar1
Snx3 Efhd1 Cachd1 Kank1 Gjd2 Dock1 Tshr Ptpn13 Mak Fam184a Brsk2 Pwwp2b Eml6 Ctbp2 Serpinb6a Ripk1 Hs3st4 Ap3b2 Zfp105 Pttg1ip Mesp1 Tdrd5 Negr1 Epha10 Lgr5
Greb1l Gja1 Cxcl14 Ccdc85a Raet1e Raet1a Mdga2 F2r Hnrnpdl Enoph1 Setbp1 Hdgfl3 Sez6 Ppp1r3b Ntrk2 Nos2 Gldc Cux2 Bmpr2 Tcte2 Cpeb3 Afdn Cckbr Slc6a15 Pcdh9
Cryba2 Zfp385b Tjp1 H60b Fgf8 Nek3 Pabpc1l2a Cplx1 A930018P22Rik Mmp25 Fzd9 Unc5b Syt7 Misp3 Tlcd4 Dok6 Cbx2 Gne Galr2 Egr4 Ppm1h Pm20d2 Gsx2 Atp6v1c2 Ppp1r3c
Gldn Zcchc8 Slc22a21 Nectin2 Gp5 Bmper Opa3 Olfm2 Grip1 Dlat Creb3l1 Zfpm2 Snap25 Prmt8 Slc18a3 Fam124a Dnmt3b Chat Vav2 Trim71 Maml3 Cybrd1 Crabp1 Glrb Wasf3
Igfbp5 Rnf217 Amph Kcnd3 Tmem9 Kcne3 Mansc1 Prkch Prex2 Sowaha Plppr4 Klhl40 Hoxb5 Clmp Catsperz Stard13 Spsb4 Sv2c Zbtb16 Nectin3 Rasip1 Pdlim3 Jph1 Cnnm2 Atf7ip2
Srrm4 Rprml Parp12 Grem1 Gpr50 Armh3 Nup62cl Dnaaf6 Esyt2 Tcf24 Schip1 Igdcc3 Kcng1 Pdzrn4 Kcnq3 Anks6 Ptbp3 Prrg4 Gpr26 Fev Pcdhgc4 Ndufs7 Alkal2 Tal1 Prok2
Cpxm2 Gpr12 F2rl1 Slc12a5 Id4 Crtac1 Coq3 Bhlhe22 H2bc12 H2ac12 Fzd1 Calb1 Adipor1 Adamts1 Plxna2 Tll1 Gata5 Entrep2 Tfap2b Gorasp2 Ror2 Prkag2 Plekhg2 Kif6 Igf2bp1
Vamp8 Nrip1 Kcns3 Prss23 Lhfp Gpr88 Sall4 Pde5a Gstt2 Gbx1 Slc38a4 Cdkl5 Zfp518b Fgf15 Syde2 Tcf7l2 Fgd4 Zfp641 Tmprss2 Nat8l Kcns2 Hspb1 Pparg Lemd1 Sobp
Slc1a3 Myh10 Fgd5 2510009E07Rik Itga11 Enpp2 Dapk1 Asxl3 Sh3pxd2b Asic2 Myod1 Tiam1 Kctd1 Ccl21b Sp5 Runx2 Adamts15 Usp43 Ttc9 Zic5 Il1rl2 Rhbg Hbp1 Hap1 Cgn
Cct5 Atpsckmt Pakap Neurog3 C1ql2 Tcaf2 Penk Ghsr Fgfr1 Agbl3 Rgs7bp Dlk1 Cwh43 Cacnb4 Tafa2 Pknox2 Vstm2b Sertm1 Cdc42bpa Tnxb Ccdc110 Slc5a8 Nop14 Grk4 Gad2
Tmc7 Ppp1ccb Pnma2 Pcdh18 Dpysl2 Sncaip Pcmtd1 Lzts2 Crhr1 Slc35a3 Ptprb Gfra2 Psd4 Ovol1 Erich6 Cdh4 Tor1b Wnt11 Oxtr Kcnh3 Hs3st3a1 Hmgn2 Epb41l4a Axin2 Tmeff1
Nid2 Jhy Mtus2 Svep1 Gm266 Galnt13 Slc22a4 Drgx Cldn12 Cdh6 Glis3 Adamts19 Nrcam Gspt2 Cnr1 Brinp1 Tinf2 St6gal2 Smim43 Lmx1a Tmem178 Rnf32 Pdia5 Pgcka1 Prrx1
Pou4f2 Adcy2 Rfx6 Ndufaf5 Esf1 Ubtd2 Susd5 Tafa5 Hoxb6 Prdm14 Galnt16 Chrm3 C2cd4d Adam23 Tmem108 Psma4 AY074887 Zbed3 Wipf3 Gpx8 Galr1 Epb41l3 Dock5 Zfp423 Pak6
